Organism: Mus musculus
Source: Mouse Genome Informatics, Mammalian Phenotype annotations of single-gene genotypes

Genes whose perturbation gives this phenotype (4):
- Dmrta2 (doublesex and mab-3 related transcription factor like family A2): Dmrta2<tm1.2Fuma>/Dmrta2<tm1.2Fuma> PMID:23056351; Dmrta2<tm1Ejbd>/Dmrta2<tm1Ejbd> PMID:22923088
- Chd7 (chromodomain helicase DNA binding protein 7): Chd7<Coa1>/Chd7<+> PMID:22658483
- Lef1 (lymphoid enhancer binding factor 1): Lef1<tm2Rug>/Lef1<tm2Rug> PMID:10631168
- Lhx2 (LIM homeobox protein 2): Lhx2<tm1Dra>/Lhx2<tm1Dra> PMID:9247336

Phenotype: absent hippocampus
missing convoluted brain structure below the cerebral hemispheres; forms part of the limbic system
Identifier: MP:0000809
Synonyms: absence of hippocampus
Parent terms: is a abnormal hippocampus morphology
